Organism: Mus musculus (genes given as human orthologs)
Source: Harmonizome dataset MPO Gene-Phenotype Associations
Set type: phenotype
Association: gene-phenotype associations from phenotyping studies of knockout mice
Measurement: association by various assays depending on phenotype

Genes (40):
ADAM10, AKAP13, ALDH1A2, APH1A, CCM2, DISP1, DKK1, DLX5, DLX6, EDN1, EDNRA, EFNB2, FGF16, FOLR1, FOXO1, GLI3, HAND2, HHEX, ITGB1, KAT7, KCNH2, MAPK7, MED12, MTHFD1L, NCSTN,
NRP1, OTX2, PCSK6, PDPK1, PGAP1, RASA1, RERE, SATB2, SLC8A1, SMO, STK11, TCOF1, TTN, TWSG1, ZEB2

Gene set: abnormal first pharyngeal arch morphology
any structural anomaly of the first arch which contributes to development of mastication muscles, maxilla, mandible, incus, malleus, Meckel's cartilage, trigeminal nerve, and maxillary artery (Mammalian Phenotype Ontology, MP_0006337)
Link: http://www.informatics.jax.org/searches/Phat.cgi?id=MP:0006337
